microRNA set: NEK8
Species: Homo sapiens
Database: miEAA, miRTarBase mature

microRNAs (60):
hsa-miR-6131 hsa-miR-4297 hsa-miR-302b-3p hsa-miR-4713-5p hsa-miR-106a-5p hsa-miR-1303 hsa-miR-532-3p hsa-miR-302a-3p hsa-miR-106b-5p hsa-miR-3663-5p hsa-miR-520g-3p hsa-miR-4438 hsa-miR-520e-3p hsa-miR-6878-3p hsa-miR-6807-5p hsa-miR-4264 hsa-miR-373-3p hsa-miR-3922-3p hsa-miR-302e hsa-miR-619-5p hsa-miR-520d-3p hsa-miR-3187-3p hsa-miR-5589-5p hsa-miR-5089-5p hsa-miR-3176
hsa-miR-519d-3p hsa-miR-520c-3p hsa-miR-2116-3p hsa-miR-622 hsa-miR-4781-3p hsa-miR-372-3p hsa-miR-6843-3p hsa-miR-302d-3p hsa-miR-6848-3p hsa-miR-512-3p hsa-miR-5581-5p hsa-miR-6504-3p hsa-miR-4252 hsa-miR-526b-3p hsa-miR-4757-5p hsa-miR-6506-5p hsa-miR-4716-5p hsa-miR-520a-3p hsa-miR-4435 hsa-miR-7151-3p hsa-miR-302c-3p hsa-miR-483-5p hsa-miR-150-5p hsa-miR-20a-5p hsa-miR-520b-3p
hsa-miR-548s hsa-miR-520h hsa-miR-6882-3p hsa-miR-6744-3p hsa-miR-93-5p hsa-miR-2355-5p hsa-miR-20b-5p hsa-miR-4731-5p hsa-miR-17-5p hsa-miR-4755-3p
